Organism: Homo sapiens
Source: miEAA, GO Annotations indirect mature

microRNAs (231):
hsa-miR-455-3p, hsa-miR-615-3p, hsa-miR-320a-3p, hsa-miR-4645-5p, hsa-miR-4279, hsa-miR-4755-5p, hsa-miR-496, hsa-miR-1324, hsa-miR-4428, hsa-miR-544b, hsa-miR-3688-5p, hsa-miR-571, hsa-miR-1304-3p, hsa-miR-1207-3p, hsa-miR-6760-5p, hsa-miR-664a-5p, hsa-miR-3689b-3p, hsa-miR-6829-3p, hsa-miR-3160-3p, hsa-miR-7977, hsa-miR-3183, hsa-miR-5571-5p, hsa-miR-4722-5p, hsa-miR-92a-3p, hsa-miR-23b-3p,
hsa-miR-24-3p, hsa-miR-558, hsa-miR-1182, hsa-miR-494-3p, hsa-miR-6771-5p, hsa-miR-3139, hsa-miR-873-5p, hsa-miR-6127, hsa-miR-642a-5p, hsa-miR-4692, hsa-miR-5006-3p, hsa-let-7b-5p, hsa-miR-660-3p, hsa-miR-4739, hsa-miR-1271-3p, hsa-miR-30a-5p, hsa-miR-3652, hsa-miR-375-3p, hsa-miR-3913-3p, hsa-miR-4324, hsa-miR-4514, hsa-miR-6787-3p, hsa-miR-6797-5p, hsa-miR-124-3p, hsa-miR-550a-5p,
hsa-miR-7150, hsa-miR-6715b-3p, hsa-miR-122-5p, hsa-miR-935, hsa-miR-6502-3p, hsa-miR-6767-3p, hsa-miR-3689c, hsa-miR-556-3p, hsa-miR-6891-5p, hsa-miR-665, hsa-miR-3689a-3p, hsa-miR-29b-2-5p, hsa-miR-4633-3p, hsa-miR-1-3p, hsa-miR-4736, hsa-miR-1249-5p, hsa-miR-4494, hsa-miR-484, hsa-miR-4268, hsa-miR-6500-5p, hsa-miR-4487, hsa-miR-4763-3p, hsa-miR-598-3p, hsa-miR-204-5p, hsa-miR-4722-3p,
hsa-miR-6727-3p, hsa-miR-130a-5p, hsa-miR-6780a-5p, hsa-miR-6808-5p, hsa-miR-10a-5p, hsa-miR-4786-5p, hsa-miR-30c-5p, hsa-miR-6866-3p, hsa-miR-1238-3p, hsa-miR-4478, hsa-miR-6715a-3p, hsa-miR-219b-3p, hsa-miR-16-5p, hsa-miR-4257, hsa-miR-6807-5p, hsa-miR-6811-3p, hsa-miR-4726-3p, hsa-miR-564, hsa-miR-6869-5p, hsa-miR-513c-3p, hsa-miR-4505, hsa-miR-3937, hsa-miR-940, hsa-miR-3650, hsa-let-7a-5p,
hsa-miR-4259, hsa-miR-1827, hsa-miR-1911-3p, hsa-miR-216a-5p, hsa-let-7d-3p, hsa-miR-6791-3p, hsa-miR-23c, hsa-miR-4728-5p, hsa-miR-6746-5p, hsa-miR-1321, hsa-miR-6133, hsa-miR-214-5p, hsa-miR-4680-5p, hsa-miR-3184-3p, hsa-miR-1200, hsa-miR-1296-5p, hsa-miR-4433b-3p, hsa-miR-4768-3p, hsa-miR-221-5p, hsa-miR-3929, hsa-miR-4327, hsa-miR-891a-3p, hsa-miR-1299, hsa-miR-3606-3p, hsa-miR-4282,
hsa-miR-6892-3p, hsa-miR-4793-5p, hsa-miR-30b-3p, hsa-miR-708-5p, hsa-miR-5787, hsa-miR-7-5p, hsa-miR-766-3p, hsa-miR-652-3p, hsa-miR-4742-3p, hsa-miR-941, hsa-miR-6086, hsa-miR-26b-5p, hsa-miR-6785-5p, hsa-miR-670-3p, hsa-miR-4510, hsa-miR-513a-3p, hsa-miR-4308, hsa-miR-659-3p, hsa-miR-1976, hsa-miR-6516-5p, hsa-miR-23a-3p, hsa-miR-3162-5p, hsa-miR-4673, hsa-miR-4649-3p, hsa-miR-6736-3p,
hsa-miR-6884-5p, hsa-miR-6751-3p, hsa-miR-7160-5p, hsa-miR-28-5p, hsa-miR-4482-5p, hsa-miR-222-3p, hsa-miR-4267, hsa-miR-498-5p, hsa-miR-623, hsa-miR-2276-5p, hsa-miR-6779-5p, hsa-miR-2467-3p, hsa-miR-6883-5p, hsa-miR-4433a-3p, hsa-miR-644a, hsa-miR-6893-5p, hsa-miR-6842-3p, hsa-miR-29b-1-5p, hsa-miR-1197, hsa-miR-3612, hsa-miR-5186, hsa-miR-485-5p, hsa-miR-4477b, hsa-miR-3130-5p, hsa-miR-211-5p,
hsa-miR-6799-5p, hsa-miR-186-3p, hsa-miR-760, hsa-miR-6514-3p, hsa-miR-17-3p, hsa-miR-4794, hsa-miR-149-3p, hsa-miR-4723-3p, hsa-miR-1273h-5p, hsa-miR-1199-5p, hsa-miR-6130, hsa-miR-3192-5p, hsa-miR-1295b-5p, hsa-miR-1260b, hsa-miR-6499-3p, hsa-miR-3925-3p, hsa-let-7e-5p, hsa-let-7e-3p, hsa-miR-383-3p, hsa-miR-1251-5p, hsa-miR-1912-3p, hsa-miR-489-3p, hsa-miR-875-3p, hsa-miR-4695-5p, hsa-miR-7106-5p,
hsa-miR-4756-5p, hsa-miR-377-5p, hsa-miR-8073, hsa-miR-6129, hsa-let-7c-5p, hsa-miR-302f, hsa-miR-550a-3-5p, hsa-miR-188-5p, hsa-miR-4446-5p, hsa-miR-6890-3p, hsa-miR-610, hsa-miR-877-3p, hsa-miR-6846-3p, hsa-miR-4430, hsa-miR-331-3p, hsa-miR-3117-3p, hsa-miR-4772-3p, hsa-miR-6769b-3p, hsa-miR-4284, hsa-miR-650, hsa-miR-6511a-5p, hsa-miR-324-5p, hsa-miR-1910-3p, hsa-miR-34a-5p, hsa-miR-6128,
hsa-miR-1247-3p, hsa-miR-3173-3p, hsa-miR-3646, hsa-miR-1207-5p, hsa-miR-744-5p, hsa-miR-6747-3p

microRNA set: RNA polymerase III general transcription initiation factor activity (GO:0000995)
